Organism: Gallus gallus
Source: Gene Ontology annotations
Aspect: biological process
Evidence codes: IEA electronic annotation

Genes annotated directly (1):
- VIL1 (villin 1): involved in, IEA

GO term: terminal web assembly
The aggregation, arrangement and bonding together of a set of components to form a terminal web.
Identifier: GO:1902896
Synonyms: terminal web formation
Parent terms: is a cortical actin cytoskeleton organization; is a membraneless organelle assembly
